microRNA set: AGUGCGG
Species: Mus musculus
Database: miEAA, miRBase Seed family mature

microRNAs (1):
mmu-miR-6347
